Set: Macrophage:Subcutaneous Adipose Tissue
Species: Homo sapiens
Database: Enrichr library CellMarker Augmented 2021
Set type: marker genes of a cell type
Resource: http://biocc.hrbmu.edu.cn/CellMarker/

Genes (101):
AIF1, ALOX5AP, AOAH, APOBR, AQP9, ARHGAP25, ARHGAP30, ARHGAP9, BIN2, C1orf162, C3AR1, CCR1, CCR2, CCR5, CD14, CD300A, CD300LB, CD300LF, CD48, CD53, CD84, CD86, CLEC12A, CLEC7A, CSF1R,
CSF2RB, CSF3R, CTSS, CYBB, CYTH4, CYTIP, DOK2, DPEP2, EVI2B, FCER1G, FCGR2B, FCGR2C, FCGR3A, FGD2, FGL2, FGR, FPR1, GIMAP4, GIMAP5, GIMAP6, GIMAP7, GIMAP8, GPR65, HAVCR2, HCK,
HCLS1, HK3, IGSF6, IL10RA, ITGAL, ITGAM, ITGAX, ITGB2, JAML, LAIR1, LAPTM5, LCP2, LILRA1, LILRB1, LILRB2, LILRB4, LRRC25, LSP1, LST1, LY86, LYZ, MNDA, MPEG1, MS4A14, MS4A6A,
MS4A7, MYO1F, NCF1, NCF1B, NCF1C, NCF4, NCKAP1L, NFAM1, P2RY13, PARVG, PLEK, PTPRC, RNASE6, SASH3, SIGLEC7, SIGLEC9, SLA, SNX20, SPI1, TAGAP, TIPE2, TLR1, TLR8, TNFRSF1B, TYROBP,
VNN2
